Compound: Carbastat
Species: Homo sapiens
Database: DSigDB
Evidence: approved drug, PubChem bioassay activity

Targets (7):
- CHRM1 (cholinergic receptor muscarinic 1): Ki 0.005 uM
- CHRM2 (cholinergic receptor muscarinic 2): Ki 0.005 uM
- CHRM3 (cholinergic receptor muscarinic 3): Ki 0.005 uM
- CHRM4 (cholinergic receptor muscarinic 4): Ki 0.005 uM
- CHRM5 (cholinergic receptor muscarinic 5): Ki 0.005 uM
- CHRNA4 (cholinergic receptor nicotinic alpha 4 subunit): Ki 0.75 uM
- CHRNB2 (cholinergic receptor nicotinic beta 2 subunit): Ki 0.75 uM
